Organism: Homo sapiens
Source: Harmonizome dataset Pathway Commons Protein-Protein Interactions
Set type: interacting protein
Association: protein-protein associations from low-throughput or high-throughput protein-protein interaction data
Measurement: association by data aggregation

Genes (1552):
AAK1 AAMP AARD AASS ABCB7 ABCF1 ABCF3 ACADM ACAT1 ACIN1 ACLY ACOT8 ACSM2B ACTA2 ACTB ACTBL2 ACTL6A ACTR1A ACTR2 ADD3 ADNP AFG2A AFG2B AGL AGO1
AGO2 AHNAK AHSA1 AIMP1 AIMP2 AKAP8 AKAP8L ALB ALDH18A1 ALDH1B1 ALDH3A2 ALKBH2 ALYREF ANAPC1 ANAPC2 ANAPC7 ANK2 ANKFY1 ANLN ANXA11 ANXA2 ANXA7 AP1B1 AP3B1 APBA2
APBB1IP API5 APOBEC3C APTX AQR ARAP1 ARCN1 ARF4 ARF5 ARFGEF2 ARFIP1 ARG1 ARGLU1 ARHGEF1 ARHGEF2 ARID1A ARID3A ARID3B ARL1 ASF1A ASPH ASS1 ATAD3A ATAD3B ATF2
ATG16L1 ATG3 ATG4B ATG7 ATM ATP1A1 ATP2A2 ATP5F1A ATP5F1B ATP5F1C ATP5MF ATP5PB ATP6AP2 ATP6V1G2 ATR ATRX AUH AURKA AURKB AZGP1 AZU1 BABAM1 BAIAP2L1 BANF1 BARD1
BAZ1A BCAS2 BCL2L2-PABPN1 BCL7C BCLAF1 BCR BID BLM BRCA1 BRD2 BRD4 BRD7 BRD8 BRIX1 BTAF1 BUB1 BUB1B BUB3 BUD23 BUD31 BZW1 BZW2 C18orf32 C19orf53 C1QBP
CACYBP CAD CALM1 CALR CAMK2G CAMSAP3 CAND1 CANX CAPG CAPRIN1 CAPZA1 CAPZB CARD10 CARM1 CAVIN1 CCAR1 CCDC59 CCDC86 CCDC88C CCN1 CCNB1 CCNT1 CCT2 CCT3 CCT4
CCT5 CCT6A CCT7 CCT8 CDC16 CDC20 CDC23 CDC27 CDC42 CDC5L CDC73 CDH1 CDK1 CDK12 CDK3 CDK9 CDKN2AIP CDSN CELF1 CELF2 CENPV CEP76 CEPT1 CFAP410 CGGBP1
CGN CHCHD1 CHD1L CHD3 CHD4 CHD7 CHD8 CHEK1 CHERP CHTF18 CHTF8 CHTOP CIRBP CKAP4 CKAP5 CKB CLASP1 CLINT1 CLP1 CLTC CLTCL1 CMAS CMSS1 CNBP CNOT1
CNOT10 CNOT12 CNOT3 CNTRL COIL COL17A1 COLGALT1 COPA COPB1 COPB2 COPG1 COPG2 COPS3 COPS5 COPS6 CPNE3 CPSF1 CPSF2 CPSF3 CPSF4 CPSF6 CPSF7 CPT1A CRCP CRYBG1
CSDE1 CSE1L CSK CSTA CSTF2 CSTF3 CTCF CTNNA1 CTNND1 CTPS1 CTSA CTSG CTTN CUL1 CUL3 CWC15 DAP3 DARS1 DARS2 DAZAP1 DBN1 DBR1 DCTN1 DCTN2 DDB1
DDB2 DDX1 DDX11 DDX17 DDX18 DDX19A DDX19B DDX20 DDX21 DDX23 DDX24 DDX39A DDX39B DDX3X DDX41 DDX42 DDX46 DDX47 DDX5 DDX50 DDX52 DDX54 DDX55 DDX6 DECR2
DEPDC7 DGAT2L7P DHX15 DHX16 DHX30 DHX36 DHX8 DHX9 DIAPH1 DIAPH3 DIDO1 DIMT1 DIS3 DIS3L2 DLST DMAP1 DNAJA1 DNAJA2 DNAJA3 DNAJB6 DNAJC10 DNAJC13 DNAJC9 DNM1L DNM2
DOCK1 DOCK2 DOCK5 DOCK8 DOK1 DOK6 DOK7 DPF2 DPM1 DR1 DRAP1 DRG1 DSCC1 DSG1 DSG4 DSP DTYMK DUS3L DUT DYNC1H1 DYNC1LI1 DYNC1LI2 EBNA1BP2 ECI2 ECT2
EDC4 EEF1A1 EEF1A2 EEF1B2 EEF1E1 EEF1G EEF2 EEFSEC EFTUD2 EHD1 EHD4 EHHADH EHMT1 EIF2A EIF2AK2 EIF2B4 EIF2D EIF2S1 EIF2S2 EIF2S3 EIF3A EIF3B EIF3C EIF3D EIF3E
EIF3F EIF3G EIF3H EIF3I EIF3K EIF3L EIF3M EIF4A1 EIF4A2 EIF4A3 EIF4B EIF4ENIF1 EIF4G1 EIF4G2 EIF4H EIF5B ELAVL1 ELF1 ELF2 ELP1 EMG1 ENAH ENO1 ENO2 EP400
EPB41L2 EPB41L3 EPB41L5 EPPK1 EPRS1 EPS15L1 EPS8L2 ERAL1 ERCC1 ERCC3 ERCC6L ERH ERI1 ESR1 ESR2 ETF1 ETFA ETV6 EWSR1 EXOC1 EXOC2 EXOC3 EXOC4 EXOC5 EXOC7
EXOSC1 EXOSC10 EXOSC2 EXOSC3 EXOSC4 EXOSC5 EXOSC6 EXOSC7 EXOSC8 EXOSC9 FAAP100 FAF1 FANCA FANCB FANCC FANCD2 FANCE FANCF FANCG FANCI FANCL FARP1 FASN FASTKD2 FAU
FBL FBXW7 FBXW8 FECH FEN1 FERMT1 FGFBP1 FHOD1 FIP1L1 FLG2 FLII FMR1 FN1 FOXK1 FOXK2 FTO FTSJ3 FUBP1 FUBP3 FUS FXR1 FXR2 FYTTD1 G3BP1 G3BP2
GABARAP GABARAPL2 GANAB GAPDH GARS1 GATAD2A GATAD2B GCC2 GCDH GCN1 GEMIN4 GEMIN5 GEMIN6 GFAP GLUD1 GM2A GMPS GNA14 GNAS GNB3 GNL3 GOLGB1 GPATCH4 GPC6 GPI
GPS2 GPT2 GRWD1 GSDME GSN GSPT1 GSTP1 GTF2B GTF2F1 GTF2I GTF3C1 GTF3C2 GTF3C3 GTF3C4 GTF3C5 GTPBP1 GTPBP10 GTPBP4 GUCY2F GULP1 GVINP1 H1-0 H1-10 H1-2 H1-3
H1-4 H1-5 H2AC4 H2BC1 H2BC12L H2BC13 H2BC21 H4C6 HACD3 HACL2 HADHA HADHB HASPIN HAUS7 HBS1L HDAC1 HDAC2 HDLBP HELLS HERC2 HES1 HIC2 HIGD1A HIP1R HIRA
HLTF HMGA1 HMGA2 HMGB1 HMGB2 HMGB3 HNF1A HNRNPA0 HNRNPA1 HNRNPA2B1 HNRNPA3 HNRNPAB HNRNPC HNRNPCL1 HNRNPD HNRNPDL HNRNPF HNRNPH1 HNRNPH2 HNRNPH3 HNRNPK HNRNPL HNRNPLL HNRNPM HNRNPR
HNRNPU HNRNPUL1 HNRNPUL2 HP1BP3 HSD17B10 HSD17B4 HSP90AA1 HSP90AA2P HSP90AB1 HSP90B1 HSPA12A HSPA1B HSPA1L HSPA4 HSPA4L HSPA5 HSPA6 HSPA7 HSPA8 HSPA9 HSPB1 HSPD1 HSPE1 HSPH1 HTATSF1
HUS1 HUWE1 HYOU1 IARS1 IDH3A IDH3B IDH3G IFI16 IGF2BP1 IGF2BP2 IGF2BP3 IK ILF2 ILF3 ILK IMPDH2 INTS1 INTS12 INTS13 INTS3 INTS6 INTS8 IPO13 IPO4 IPO5
IPO7 IPO9 IQGAP1 IQGAP2 IQGAP3 IRAK1 IRGQ IRS4 ITPK1 JUP KANK2 KANSL1 KARS1 KCNAB1 KCNAB2 KCTD12 KDM1A KDM4A KEAP1 KHDRBS1 KHSRP KIF11 KIF21A KIF27 KIF2C
KIF4A KIFBP KIFC1 KLF16 KMT2D KNL1 KPNA1 KPNA2 KPNA4 KPNB1 KRT1 KRT10 KRT13 KRT14 KRT16 KRT18 KRT2 KRT24 KRT3 KRT31 KRT33B KRT35 KRT5 KRT6A KRT6B
KRT6C KRT71 KRT75 KRT76 KRT77 KRT78 KRT80 KRT82 KRT85 KRT9 KTI12 KYAT3 LACTB LAD1 LAMB1 LANCL1 LARP1 LARP4 LARS1 LAS1L LDHA LDHB LDLRAP1 LENG9 LGALS3BP
LIG3 LIMA1 LIMS1 LIN28B LIN7A LMNA LMO7 LONP1 LRPPRC LRRC1 LRRC15 LRRC40 LRRC47 LRRC59 LRRFIP1 LRWD1 LSM14A LSM14B LSM2 LSM3 LSM6 LSM7 LUC7L2 LYAR LYZ
MACF1 MAD1L1 MAGED2 MAGEE2 MAP1B MAP1S MAP2K2 MAP2K3 MAP2K4 MAP2K7 MAP4 MAP7 MAP7D1 MAPKAP1 MARCKS MARK2 MARS1 MATR3 MAX MAZ MBD3 MCCC2 MCM2 MCM3 MCM4
MCM5 MCM7 MDC1 MDH2 MDM2 MDN1 MED1 MED12 MED12L MED16 MED17 MED4 MELK METTL13 METTL17 MGME1 MGMT MIDEAS MIF MKI67 MLH1 MLKL MLLT1 MMS19 MNDA
MOGS MORF4L1 MORF4L2 MOV10 MPG MPO MPP2 MRE11 MRM1 MRPS11 MRPS14 MRPS15 MRPS18B MRPS18C MRPS2 MRPS22 MRPS23 MRPS27 MRPS28 MRPS31 MRPS34 MRPS35 MRPS9 MSH2 MSH3
MSH6 MSI2 MTA2 MTA3 MTDH MTHFD1 MTHFD1L MTPN MTREX MVP MYBBP1A MYC MYH13 MYH14 MYH4 MYH7 MYH7B MYH9 MYL6 MYLK2 MYO15B MYO1A MYO1C MYO1D MYO5C
MYO9A MYO9B N4BP3 NAA38 NACC1 NAP1L1 NAP1L4 NAT10 NBN NBR1 NCAPD2 NCAPG NCAPH NCBP1 NCOA3 NCOR1 NCOR2 NDC80 NDUFA5 NDUFA8 NDUFS1 NDUFS2 NDUFS3 NEBL NEDD4
NEDD8 NEFH NEK9 NELFB NELFCD NEURL4 NF1 NFAT5 NFIC NFKB1 NFKB2 NIBAN2 NIPBL NIPSNAP1 NIPSNAP2 NKRF NOA1 NOB1 NOC3L NOLC1 NOM1 NONO NOP14 NOP2 NOP53
NOP56 NOP9 NPM1 NR2C2 NR2F2 NR2F6 NRG1 NRIP1 NSF NSRP1 NSUN2 NSUN5 NUCLEOLIN NUDC NUDT1 NUDT16 NUDT21 NUF2 NUP107 NUP133 NUP153 NUP155 NUP210 NUP37 NUP88
NUP93 NUSAP1 NXF1 OAT OLA1 ORC2 ORC3 OXSR1 P4HA1 P4HB PABPC1 PABPC4 PABPN1 PACS1 PAICS PAIP2 PAK1 PAK4 PARP1 PARP2 PARP4 PARVA PARVB PATL1 PAXIP1
PBRM1 PCBP1 PCBP2 PCF11 PCMT1 PCNA PCNT PDCD6 PDCD6IP PDIA3 PDIA6 PDLIM7 PDXK PEBP1 PEG10 PELO PELP1 PES1 PFKM PFKP PFN1 PFN2 PHB1 PHB2 PHGDH
PHLDA3 PICALM PIK3R4 PIP PITX2 PKM PKN2 PKP1 PKP3 PLEC PLEKHA7 PLK1 PLOD1 PLOD3 PLRG1 PMS1 PMS2 PNKP PNN PNO1 POGZ POLA1 POLB POLD1 POLD2
POLD3 POLDIP3 POLE POLG POLG2 POLR1C POLR1D POLR1E POLR2A POLR2B POLR2C POLR2E POLR2H POLR2I POLR3A POLR3B POLR3C POLR3D POLR3E POLR3F POLR3H POLRMT POM121 POU2F1 PPFIA1
PPIA PPIL4 PPM1D PPP1CA PPP1CC PPP1R10 PPP2R1A PPP2R1B PPP3CB PPP6C PPRC1 PPT1 PRCC PRDX1 PRDX2 PRDX3 PRDX4 PRDX6 PRKAG1 PRKAR1A PRKCI PRKDC PRMT1 PRP4K PRPF19
PRPF3 PRPF38B PRPF4 PRPF40A PRPF6 PRPF8 PRPH PRRC2A PRRC2C PSIP1 PSMA1 PSMA2 PSMA3 PSMA4 PSMA5 PSMA7 PSMB1 PSMB3 PSMB4 PSMB5 PSMC1 PSMC2 PSMC3 PSMC4 PSMC5
PSMC6 PSMD1 PSMD11 PSMD12 PSMD13 PSMD2 PSMD3 PSMD4 PSMD6 PSMD7 PSME4 PSPC1 PSTPIP2 PTBP1 PTBP2 PTBP3 PTCD3 PTGES2 PTPN14 PTPN23 PUF60 PUM1 PUM2 PURA PURB
PUS7 PUS7L PWP1 PYGL QARS RAB11FIP5 RACGAP1 RAD1 RAD17 RAD18 RAD21 RAD50 RAD9A RAE1 RAF1 RALY RAMAC RANBP2 RANBP6 RANGAP1 RARS1 RARS2 RASAL3 RAVER1 RBBP4
RBBP5 RBBP7 RBM10 RBM12 RBM14 RBM15 RBM17 RBM19 RBM22 RBM26 RBM27 RBM28 RBM3 RBM34 RBM39 RBM4 RBM45 RBM4B RBM7 RBMS1 RBMX RBMXL2 RCBTB1 RCN2 RCOR1
RECQL REPIN1 RFC1 RFC3 RFC4 RFC5 RFX1 RFX5 RGPD6 RIF1 RIMS2 RING1 RIOK1 RNASE3 RNASEH1 RNF130 RNF17 RNF2 RNF32-DT RNGTT RNH1 RNMT RO60 ROCK2 RPA1
RPA2 RPA3 RPL10 RPL10A RPL10L RPL11 RPL12 RPL13 RPL13A RPL14 RPL15 RPL17 RPL18 RPL18A RPL19 RPL21 RPL22 RPL23 RPL23A RPL24 RPL26 RPL26L1 RPL27 RPL27A RPL28
RPL29 RPL3 RPL30 RPL31 RPL32 RPL34 RPL35 RPL35A RPL36 RPL36A RPL36AL RPL37 RPL38 RPL4 RPL5 RPL6 RPL7 RPL7A RPL8 RPLP0 RPLP1 RPLP2 RPN1 RPN2 RPP30
RPP38 RPS10 RPS11 RPS12 RPS13 RPS14 RPS15A RPS16 RPS17 RPS18 RPS19 RPS2 RPS20 RPS23 RPS24 RPS25 RPS26 RPS27 RPS27L RPS28 RPS29 RPS3 RPS3A RPS4X RPS4Y1
RPS4Y2 RPS5 RPS6 RPS6KA4 RPS6KB2 RPS7 RPS8 RPS9 RPTN RPUSD3 RRP1 RRP12 RRP1B RSL1D1 RTCB RTRAF RUVBL1 RUVBL2 RXRB S100A10 S100A9 SAFB2 SARS1 SART1 SATB1
SCAF11 SCAF8 SCRIB SCYL2 SDHA SEC23A SEC23B SEC24C SEC31B SEC61A1 SEH1L SEMG2 SENP3 SEPTIN2 SEPTIN7 SEPTIN9 SERBP1 SERPINB3 SERPINH1 SET SETX SF3A1 SF3A2 SF3A3 SF3B1
SF3B2 SF3B3 SF3B4 SF3B5 SFI1 SFN SFPQ SGPL1 SHC1 SHMT2 SHOC2 SHROOM3 SIN3A SKP1 SLC25A1 SLC25A11 SLC25A12 SLC25A13 SLC25A3 SLC25A5 SLIRP SLIT2 SMARCA2 SMARCA4 SMARCA5
SMARCAD1 SMARCAL1 SMARCB1 SMARCC1 SMARCC2 SMARCD1 SMARCE1 SMC1A SMC2 SMC3 SMC4 SMCHD1 SMN2 SNAPC4 SND1 SNRNP200 SNRNP27 SNRNP40 SNRNP70 SNRPA SNRPA1 SNRPB SNRPB2 SNRPC SNRPD1
SNRPD2 SNRPD3 SNRPE SNRPF SNRPG SNUPN SNW1 SNX12 SNX2 SOX15 SOX9 SPATS2L SPEN SPI1 SPOUT1 SPTAN1 SPTBN1 SPTBN2 SPTLC1 SQOR SQSTM1 SREK1 SRP14 SRP19 SRP54
SRP68 SRP72 SRP9 SRPRB SRRM1 SRRM2 SRRT SRSF1 SRSF10 SRSF11 SRSF2 SRSF3 SRSF4 SRSF5 SRSF6 SRSF7 SSB SSBP1 SSR4 SSRP1 SSUH2 STAB1 STAG1 STAG2 STAT3
STAU1 STBD1 STIP1 STK24 STK31 STRAP STRBP SUB1 SUCLG1 SUGT1 SUMO1 SUMO2 SUN2 SUPT16H SUPT4H1 SUPT5H SUPV3L1 SURF6 SYMPK SYNCRIP SYNE1 SYTL4 TAF12 TAF15 TAF5L
TAF9 TANC2 TAOK1 TARDBP TBC1D2B TBL1XR1 TCEANC2 TCP1 TFAM TFB2M TFG TFPI TGM1 TGM3 THAP1 THAP11 THOC1 THOC2 THOC6 THRAP3 TIA1 TIAL1 TIMM13 TLN1 TLN2
TMC1 TMEM160 TMEM214 TMOD3 TMPO TNFAIP2 TNPO1 TNRC6B TOP1 TOP2A TOX4 TP53 TP53BP1 TPR TPX2 TRA2A TRAP1 TRIM21 TRIM25 TRIM28 TRIM29 TRIM45 TRIP12 TRIP13 TRMT112
TRMT1L TRMT2A TRMT6 TRMT61A TRRAP TRUB1 TSG101 TSLIG2 TSLIG3A TSLIG3B TSN TSR2 TTBK2 TTC21B TTC27 TTK TTN TUBA1C TUBA3E TUBA4A TUBB TUBB1 TUBB3 TUBB4B TUBG1
TUBGCP2 TUBGCP3 TUBGCP4 TUFM TUT4 TWF1 TXN U2AF1 U2AF2 U2SURP UBA5 UBA52 UBC UBE2M UBE2N UBE2Q1 UBE2S UBE2T UBE3C UBL4A UBN1 UBR2 UBR3 UCHL3 UCHL5
UHRF1 UMPS UNC45A UNC80 UPF1 UPF2 USO1 USP10 USP20 USP24 USP39 USP48 VAPA VAPB VASP VIM VMAC VPS33A VPS33B VPS36 VPS41 VPS51 VRK1 VSIG8 WAPL
WBP2 WDR18 WDR33 WDR5 WDR62 WDR77 WIZ WNK4 WRNIP1 XPA XPO1 XPO5 XPO6 XPOT XRCC1 XRCC5 XRCC6 XRN1 XRN2 YAE1 YARS2 YBX1 YBX3 YEATS4 YLPM1
YTHDC2 YTHDF2 YTHDF3 YWHAB YWHAE YWHAG YWHAH YWHAQ YWHAZ YY1 ZBTB7C ZC2HC1A ZC3H15 ZC3H18 ZC3HAV1 ZC3HC1 ZFP91 ZFR ZNF121 ZNF281 ZNF326 ZNF512B ZNF638 ZNF770 ZNF787
ZRANB2 ZSWIM9

Gene set: RFC2
replication factor C (activator 1) 2, 40kDa. This gene encodes a member of the activator 1 small subunits family. The elongation of primed DNA templates by DNA polymerase delta and epsilon requires the action of the accessory proteins, proliferating cell nuclear antigen (PCNA) and replication factor C (RFC). Replication factor C, also called activator 1, is a protein complex consisting of five distinct subunits. This gene encodes the 40 kD subunit, which has been shown to be responsible for binding ATP and may help promote cell survival. Disruption of this gene is associated with Williams syndrome. Alternatively spliced transcript variants encoding distinct isoforms have been described. A pseudogene of this gene has been defined on chromosome 2. [provided by RefSeq, Jul 2013] (NCBI Entrez Gene Database, 5982)
Link: http://www.ncbi.nlm.nih.gov/gene/5982
